Organism: Homo sapiens
Source: miEAA, GO Annotations mature

microRNAs (3):
- hsa-miR-200c-3p
- hsa-miR-200b-3p
- hsa-miR-378a-3p

microRNA set: negative regulation of interleukin-33 production (GO:0150128)
